Organism: Schizosaccharomyces pombe
Source: PomBase single-locus phenotype annotations

Genes whose perturbation gives this phenotype (1):
- avt5 (vacuolar amino acid transmembrane transporter Avt5): avt5delta (deletion, Substance quantification) PMID:20699567

Phenotype: decreased cellular lithium level
A cell phenotype observed in the vegetative growth phase of the life cycle in which the amount of lithium ions measured in a cell is lower than normal.
Identifier: FYPO:0001644
Synonyms: decreased cellular lithium ion level; decreased cellular lithium level during vegetative growth; reduced cellular lithium level
Parent terms: is a decreased level of substance in cell during vegetative growth
